NCI-H2347
Homo sapiens, Harmonizome dataset Klijn et al., Nat. Biotechnol., 2015 Cell Line Gene CNV Profiles

Set type: cell line
Association: gene-cell line associations by copy number variation of gene across cell lines
Measurement: copy number variation by microarray

High copy number (1102):
MRGPRX1, NLN, FST, KIF9-AS1, MIR4787, NDUFS4, PRKAR2A, ARIH2, ARIH2OS, SLC25A20, PRKAR2A-AS1, CCDC66, PTPN23, KLHL18, KIF9, TKT, SETD2, LAMB2P1, ARHGEF3-AS1, RFT1, APPL1, ASB14, HESX1, PRKCD, CRIPTO,
CCR3, LRRC2, LOC100132146, DCP1A, CCRL2, CCR2, CCR5, RTP3, LTF, CCDC71, KLHDC8B, CIMIP7, CCR1, ARF4, PDE12, DNAH12, LARS2-AS1, LINC00691, RPL15, NKIRAS1, NR1D2, XCR1, DENND6A, SLMAP, CCK,
UBE2E1, LRRFIP2, TMEM158, PDHB, TASOR, KCTD6, STT3B, TRIM71, YPLR6490, TGFBR2, GADL1, CCR4, CXCL2, IHO1, PPBPP2, CXCL3, LINC00693, TMEM232, MIR548F3, HOMER1, MAST4, TMEM161B, LARS2, TMEM161B-DT, DOCK3,
PPARG, HTR1A, MAST4-AS1, SLC25A46, CD180, POLK, CERT1, TNPO1, MIR4804, POC5, CEP15, HMGCR, JMY, FER, MRPS27, MIR9-2HG, MIR9-2, ANKDD1B, GOLGA4, AP3B1, RASA1, RAB9BP1, IRAK2, PAM, XRCC4,
FAM174A, ATP6AP1L, RPS23, TMEM167A, SCARNA18, PIK3R1, SSBP2, SATB1, MIR3660, MIR3714, SREK1, ANO10, CCNH, FEZF2, MIR548P, ST8SIA4, ATG7, ERBIN, FANCD2OS, BRK1, VHL, FANCD2, TENT2, CMYA5, RNF180,
MEF2C, PDE4D, ZNF366, PPIP5K2, GIN1, RAF1, ANKRD34B, ANKRD31, MTRNR2L2, DHFR, LHFPL2, CDCP1, FAM151B, ZFYVE16, SGTB, FLJ46010, ATG10, SV2C, CWC27, RGS7BP, LOC100133050, SCAMP1, F2RL2, MAP1B, SCAMP1-AS1,
TMEM40, MIR582, GUSBP3, LOC100272216, LOC100653061, LOC728093, GTF2H2B, GTF2H2C, SERF1A, SERF1B, GUSBP15, SMA4, SMN2, SMN1, NAIP, MSH3, GUSBP9, GTF2H2, GTF2H2C_2, LOC647859, FCHO2, OCLN, PMCHL2, IQGAP2, LOC401052,
CIDECP1, EMC3-AS1, EMC3, SNORD138, COX7C, BHMT, TSEN2, ARB2A, SLC30A5, GPD1L, LINC00698, LOC100303749, LRRC70, IPO11, FBXL17, PART1, NBPF22P, TRAPPC13, MACIR, WDR41, SLCO6A1, CADM2-AS2, SHISAL2B, ACOT12, TRIM23,
CKMT2-AS1, ZCCHC9, MKRN2OS, MKRN2, SREK1IP1, LINC00312, MIR4280, PPWD1, DIMT1, NR2F1-AS1, SERINC5, MIR2277, CENPK, CCNB1, SSUH2, CKMT2, SLF1, ADAMTS6, FAM169A, CCDC125, CENPH, CDK7, KGD4, RGMB-AS1, RGMB,
BHMT2, POU5F2, TAF9, MIR4803, RAD17, EPB41L4A, NCRUPAR, F2R, POLR3G, MBLAC2, THBS4, SLCO4C1, BDP1, NREP-AS1, DEPDC1B, TSLP, WDR36, BTF3, TBCA, KIAA0825, CETN3, CAMK4, GCNT4, OTP, FOXD1,
NSA2, KIF2A, S100Z, SUSD5, MTX3, NREP, MARVELD2, CRHBP, ZBED3, SNORA47, AGGF1, GFM2, LYSMD3, NR2F1, ZBED3-AS1, MAP3K1, MCTP1, STARD4, F2RL1, VCAN, DMGDH, ENC1, MAN2A1, UTP15, COMMD10,
PRRT3-AS1, ANKRA2, CRSP8P, DAZL, ZSWIM6, ARSB, HEXB, OXTR, KCNN2, PRICKLE2-AS2, MCCC2, SKIC3, CAV3, RASGRF2, PJA2, EPB41L4A-AS2, FAM81B, PDE8B, TMEM174, ERCC8, CHD1, NDUFAF2, ADGRV1, BHLHE40, ELOVL7,
ARSK, EDIL3, ARHGEF28, SETD9, SMIM15, EFNA5, TMEM171, SPZ1, LOC644936, LOC100289230, LOC100505878, MIR3977, NUDT12, CARTPT, LOC729040, GPR150, RFESD, ARRDC3-AS1, TICAM2, TMED7-TICAM2, TMED7, LNPEP, LINC01023, SPATA9, APC,
SRP19, MCC, YTHDC2, DDX4, MIER3, LUCAT1, PCSK1, AP3S1, HAPLN1, EPB41L4A-AS1, SNORA13, LOC100289673, IL31RA, SLC38A9, ERAP2, LIX1, CDO1, ATG12, LOC100506526, ARRDC3, LINC03122, DCP2, RIOK2, PLCL2, PRICKLE2-AS3,
LINC01554, FEM1C, ARL14EPL, ADAMTS2, DHX29, REEP5, ELL2, LVRN, IL6ST, CCDC112, PLPP1, PGGT1B, CAST, PRRT3, GZMA, MIR583, SEMA6A, ISL1, LOC100509780, TRIM36, THRB, GABRG2, LOC642366, PTPRG-AS1, LOC100129233,
MTREX, TSSK1B, PRICKLE2, CIDEB, LTB4R2, LTB4R, RHOBTB3, NOP9, GRM6, DHRS1, MIR5687, ERAP1, RNF138P1, GLRX, LINC00596, PXK, GZMK, ADCY4, RABGGTA, TGM1, ESM1, IRF9, GABRA1, CDC20B, ARHGEF3,
ANKRD55, CCNO, MCIDAS, MIR449C, MIR449B, MIR449A, GPX8, ARL15, GPBP1, ERC2, REC8, NEDD8, NEDD8-MDP1, CHMP4A, TM9SF1, IPO4, TSSK4, MDP1, GMPR2, TINF2, FITM1, EMC9, PSME2, PSME1, RIPK3,
DCAF11, RNF31, DHRS4-AS1, DHRS4, LOC100128908, C14orf119, GABRB2, CARMIL3, ACTBL2, PCK2, NRL, GABRA6, RNF212B, SCAP, CPNE6, MIR4459, DHRS4L1, ACIN1, DHRS4L2, MIR581, CBLN3, SLC7A8, CEBPE, CDH24, KHNYN,
PSMB11, GAPT, NFATC4, SDR39U1, PSMB5, MRNIP, PLK2, MAML1, C14orf93, RBM23, MGAT4B, PRMT5-AS1, PRMT5, NYNRIN, PARP8, LOC100287592, MTHFD2L, ZNF354C, ZNF454, TBC1D9B, SQSTM1, NIPAL4, MIR548AE2, LTC4S, MIR1229,
EBF1, RAB3C, EMB, TTC1, ZNF879, ADAM19, REM2, LRP10, TENM2, ZFP2, MIR4707, HAUS4, AJUBA, OSBPL10, SNX18, MAPKAPK3, P4HTM, CMA1, C5orf52, SOX30, PWWP2A, ADRA1B, MMP14, ZNF354B, GZMB,
CTSG, GZMH, RFTN1, ATP10B, CLINT1, CANX, HSPB3, TAFA4, LSM11, THG1L, CBY3, MIR1197, MIR379, MIR411, MIR380, MIR323A, MIR758, MIR299, MIR329-2, MIR329-1, LOC285629, STK10, FAM157B, RPL10L, UBTD2,
FABP6, SNORA74B, C5orf47, SPATA31J1, ATP6V0E1, MOCS2, MIR4307, ITGA1, JAG2, CCNJL, LOC257396, MIR103A1, MIR103B1, PANK3, RPL26L1, CTB-174D11.1, NUDT14, PELO, SPDL1, NUDCD2, HMMR, CCNG1, CPEB4, GPR132, CREBRF,
NPM1, MIR3912, MIR4634, FBXW11, MIR146A, MIR3142, RARS1, FBLL1, WWC1, EFCAB9, LOC728145, TLX3, LCP2, C5orf58, SUPT16H, SNORD8, SNORD9, ITGA2, CHD8, BNIP1, MIR218-2, MAT2B, SH3PXD2B, LOC100268168, HRH2,
MIR770, LOC728755, MSX2, RANBP17, EXOC5, IL17RD, ESRRB, AP5M1, MIR585, TMED8, MRPL52, CEP170B, TEX22, LOC100507437, MTA1, SLC7A7, ERGIC1, RNF130, SYNDIG1L, LOC100288160, SNORD112, MEG8, CRIP2, MIR136, MIR432,
RTL1, MIR337, MIR665, MIR493, MIR433, MIR431, MIR127, CRIP1, RMND5B, STC2, LINC00645, KCNIP1, NHP2, VIPAS39, NOXRED1, SAMD15, AHSA1, SIVA1, LINC01366, RPGRIP1, LOC100128059, PTTG1, YLPM1, DAD1, MIR340,
MIR4709, NPC2, ISCA2, NKX2-5, SNORD114-31, SNORD114-30, SNORD114-20, SNORD114-1, SNORD114-6, SNORD114-5, SNORD114-4, SNORD114-14, SNORD114-22, SNORD114-23, SNORD114-21, SNORD114-26, SNORD114-27, SNORD114-24, SNORD114-25, SNORD114-28, SNORD114-29, SNORD113-8, SNORD113-9, SNORD113-4, SNORD113-5,
SNORD113-6, SNORD113-7, SNORD114-8, SNORD114-9, SNORD114-3, SNORD114-2, SNORD114-7, SNORD114-19, SNORD114-18, SNORD114-13, SNORD114-12, SNORD114-11, SNORD114-10, SNORD114-17, SNORD114-16, SNORD114-15, TMEM253, ZNF219, LINC00641, PARP2, RAB2B, MGAT1, SFXN1, MIR548AB, ISM2,
FLJ16171, ZC3H14, TEDC1, GMCL2, GSTZ1, HRH1, SMIM23, SNORD113-1, SNORD113-3, SNORD113-2, ABHD4, LINC01187, ADSS1, FLT4, IMPG2, OR2Y1, KCNMB1, HNRNPC, NAA30, AKT1, SLU7, FCF1, FAF2, VESTAR, CLTB,
IL12B, C1QTNF2, VASH1, SENP7, TOX4, HNRNPH1, MIR3921, PROX2, RNF44, LOC285627, MIR370, FGF18, OXA1L, ARHGEF40, PTPN21, LINC00871, DBN1, ZBTB42, LOC285626, CMSS1, HIGD2A, NOP16, UBLCP1, RNF145, FOXG1,
ZBED8, LINC01551, CTSB, ANGEL1, FILIP1L, B4GALT7, PROP1, DDX41, PDLIM7, DOK3, TMED9, LINC01565, RPPH1, N4BP3, UNC5A, HNRNPAB, LRRC74A, THOC3, SPATA7, GABRP, SERPINA10, POMT2, LINC00847, HEIH, PRR7,
PHYKPL, ARL10, DLST, EML5, PNMA1, RUFY1, RNASE7, TEP1, SERPINA6, FAM193B, TMEM63C, LOC728554, METTL3, LOC100128340, BOD1, LOC285593, LOC100509553, RBMS3, GPATCH2L, LOC202181, GPRIN1, INF2, FAM153B, RNASE8, DRD1,
CNOT6, MIDEAS, PRR7-AS1, PFN3, F12, GRK6, SLC34A1, LOC643201, LOC100507387, SLIRP, GSK3B, LOC100128482, MIR5003, ALKBH1, FAM153CP, RGS14, TPPP2, RNASE13, SLC24A4, NDRG2, EIF4E1B, TMED10, C14orf180, CDHR2, NEURL1B,
SCGB3A1, ARB2BP, ZFP62, SNW1, TMEM121, PCNP, TRMT10C, FAM153A, ACYP1, MLH3, MIR1271, ALDH6A1, ZC2HC1C, HK3, SLIRP-OT1, CCDC14, TMEM179, CPLX2, SIMC1, SALL2, FUT8-AS1, LOC100506411, NSD1, OR10G3, MIR1260A,
NGB, TTC8, TOMM70, ARL6, BBOF1, OR5AU1, CRYBG3, RPN1, NIT2, SNCB, MIR4281, MIR4309, ANKRD9, LRFN5, LOC100287852, MIR4710, CDC50CP, MIR548H1, GABRR3, COQ6, KIAA1191, MXD3, NEK9, PRELID1, RAB24,
OR5K4, JDP2, RPS6KL1, FOS, LMAN2, CCDC198, CYP46A1, DCAF4, MIR4505, PPP4R4, HHIPL1, OR4K15, DUSP1, ALCAM, SIPA1L1, GFPT2, ZPLD1, ADCK1, RIOX2, OR10G2, DNAL1, ENTPD5, TTC9, RCOR1, BTNL8,
MAP3K9, OR4E2, OR5K3, RNASE4, ANG, CCNB1IP1, TTC5, PAPLN, LYSET, SPTLC2, MIR625, ROPN1, TBC1D23, HEATR5A, SNORD126, LINC00239, GON7, BTNL3, FGFR4, OR5H2, LOC100507513, ACOT6, MIR548Y, RASGEF1C, LINC00648,
PGF, METTL17, EIF2B2, TSPAN17, FAM161B, OR4K17, ACOT4, SLC39A2, FUT8, LINC01220, FSCB, ZFYVE1, ERH, OR5AC2, RNASE12, OR4N5, ACOT2, ACOT1, DCBLD2, HEATR4, OR5H6, G2E3, ZBTB11, SGPP1, MOAP1,
RNASE2, GPR156, RBM25, CPSF2, ZNF410, MAPK9, RAD51B, DIO3OS, ZNF346, LOC100507277, OR5H1, ESR2, AKAP5, UIMC1, ST3GAL6, APEX1, OSGEP, KLHL33, MNAT1, ADAM21P1, CCSER1, RNASE1, PSEN1, LINC00973, WDR89,
GOLGA5, RIOX1, IFT43, EIF2S1, MTHFD1, CHGA, RIN3, PIP4P1, MAP4K5, CLCN4, OR5H14, PNP, MIR4708, RN7SL1, NUMB, TDRD9, OR11H6, SCFD1, TEX21P, FLNB, OR11H4, ZBTB25, LGMN, KCNH5, ATP5MJ,
GPHB5, ZBTB11-AS1, RPL24, PLEK2, ZBTB1, SIX1, MIR4706, CADPS, RPS29, MIR1247, DIO3, RNASE11, OR5K1, EDDM3B, OR5K2, COX16, RNU6-26P, ATG14, SYNJ2BP-COX16, GARIN2, ST3GAL6-AS1, NUBPL, TRMT5, OR11G2, EXOC3L4,
PALS1, STRN3, SYNJ2BP, OR5H15, PPP1R36, HSPA2, HECTD1, ATXN3, NDUFB1, GPR15, SIX4, LOC100506476, FOXN3-AS2, PDCL3P4, FBXO34, SLC38A6, PTGR2, MAPK1IP1L, RD3L, ATP6V1D, TRIM7, LOC100507546, TRIP11, LINC00882, SOCS4,
POTEG, TNFAIP2, RNASE6, KIF26A, PPP1R13B-DT, MIR624, LRR1, DTD2, COCH, CEP97, SIX6, RNASE10, LOC100506071, IP6K2, DNAAF2, MGAT2, RPL36AL, GTF2A1, DUBR, FBXO33, SNORD95, RACK1, SNORD96A, NEMF, TRIM41,
MIR4638, CFAP44, AP4S1, CLDND1, ARID4A, KLHDC1, ARHGAP5, CD200R1, TBPL2, POLE2, CPOX, ATL1, PSMA3-AS1, KLHDC2, PSMA3, OR2V2, LIN52, RNASE9, SEL1L, LOC100506498, NXPE3, RNASE3, COL8A1, PPP2R3A, PNN,
TRIM52, LOC100132062, OR4F3, TRIM52-AS1, ARHGAP5-AS1, FRMD6-AS2, ADAM21, PPP2R5C, LOC100506321, MAX, CFAP44-AS1, RN7SL2, ASPG, PARP15, GPR68, KTN1-AS1, SNORA79, BANK1, RNU6-34P, GTPBP8, ZFYVE26, KTN1, FRMD6-AS1, GPR33, MIR203A,
MIR203B, FRMD6

Low copy number (496):
FAM74A4 SPATA31A7 LOC100506103 FAM27C FAM27E4 FGF7P6 LOC100126582 FAM27D1 FAM27E2 MIR548H3 RCL1 HS3ST3A1 MIR605 CLUHP3 KRABD5 MIR101-2 UMOD PDILT ACSM2A ACSM5 GLDC GP2 GRIN2A USP31 HS3ST4
MIR548W ACSM2B CACNG3 SCNN1B ERN2 ACSM1 CCP110 LDAF1 YBX3P1 CHP2 SLC1A1 COG7 DCUN1D3 ZNF267 LOC81691 ACSM3 ERI2 THUMPD1 ABCC6P1 MIR3179-3 MIR3180-3 NOMO2 CRYM XYLT1 RPS15A
GLIS3 ANKS4B ATF7IP2 SHISA9 SCNN1G GGA2 UBFD1 EARS2 IL33 PLK1 MRTFB PALB2 NDUFAB1 ZP2 TPD52L3 SPATA6L ARL6IP1 ABCA15P MIR4718 KDM4C DCTN5 SNX29P1 LOC100190986 NPIPB3 SMG1P3
MIR3680-1 MIR3680-2 LOC400511 RBBP6 MLANA AK3 TNRC6A HS3ST2 PARN PDCD1LG2 VLDLR ZNG1A NPIPB4 PLPP6 DMAC1 LINC00583 CDC37L1 RBFOX1 UHRF2 VLDLR-AS1 KCNV2 SLC7A5P2 PLGRKT LINC01235 PUM3
RRN3P1 OTOA WASHC1 DDX11L5 FAM138C MIR1302-9 FOXD4 NFIB CEP20 GLIS3-AS1 SMARCA2 IGSF6 METTL9 MPDZ LPCAT4 NUTM1 CD274 RLN2 LURAP1L CPPED1 DMRT2 INSL6 ERMP1 INSL4 RANBP6
MIR4665 DMRT3 DMRT1 CES1 NOP10 BRD10 RLN1 SQOR RIC1 TMCO5B PIN4P1 PTPRD RYR3 FRMD5 JAK2 KANK1 DOCK8-AS1 LINC02694 SLC28A2 TYRP1 AVEN DOCK8 RFX3 C15orf62 GCHFR
RMDN3 GOLGA8A SLC12A6 LOC100653057 EMC4 DNAH3 DSERG1 CHRM5 CDAN1 EMC7 STARD9 ACTC1 THBS1 GOLGA8O GOLGA8N GOLGA8K LOC100653133 ULK4P1 WHAMMP1 GJD2 PGBD4 WDR76 ZNF106 RASGRP1 TMCO5A
KATNBL1 FSIP1 ZSCAN29 TUBGCP4 EXD1 KNL1 BLOC1S6 AFG2B GATM RAD51-AS1 HMGN2P46 MIR147B COXFA4L3 RAD51 LINC02915 ZNF770 GOLM2 SLC30A4 SNAP23 LOC145845 LRRC57 TERB2 HAUS2 CHP1 SLC27A2
MIR627 TMEM87A TP53BP1 CDIN1 AQR CSNK1A1P1 TTBK2 MEIS2 TSLIG3B NDUFAF1 LYRM1 DPH6-DT OIP5-AS1 TRIM69 INO80 NUSAP1 EIF3J-DT CTDSPL2 OIP5 UBR1 LINC02167 RNA5SP411 EIF3J CDH8 SPRED1
RNU6-21P ANP32AP1 DPH6 RAET1E UBAP1 NLRP1 UBE2MP1 SCML4 SPG11 VPS39 BFAR DCAF12 MIR3942 MIR4510 LOC100507480 NETO2 LOC100130700 UTRN LOC146481 LOC283914 CASC16 LOC728392 LOC100505948 MGC34800 GANC
BACH2 SMG1 B2M RAET1E-AS1 SNORD121A PATL2 ITFG1 MIR4719 KCNJ12 KCNJ18 LOC729159 APOOP5 NUDT7 TMEM215 TMEM62 VPS35L NDUFB6 LOC643802 PHKB CNTNAP4 TOX3 LINC02911 UQCRC2 ALDH8A1 PLAGL1
LINC00919 RNF38 LOC100422737 KIF24 RIGI ACO1 ADAMTS18 TOPORS TZMP1 MIR548A2 AGPAT4 RPS6KA2-IT1 MIR587 MIR3145 LRP11 EBLN3P LINC01621 TMEM242 MIR4464 GRHPR UNC93A NT5E CDH11 MELK AGPAT4-IT1
IYD SH3BGRL2 SLC25A51 MRAP2 LOC154449 OLIG3 STX11 AIG1 FUCA2 HTR1B FAXC LOC153910 RPUSD2 CCDC170 ARHGAP11A FAM106C LOC285740 MRPL18 SLC2A12 ARFGEF3 DNAJC17 MYB TBPL1 RRAGD PEX3
ADAT2 PREP LOC100506851 TENT5A SF3B5 UBE3D LINC01010 SIM1 PERP HBS1L LOC100506908 HMGN3 HMGN3-AS1 CEP162 SASH1 DDO SLC22A16 EXOSC3 MIR548AI HYMAI PHACTR2 LOC100128176 LOC643623 HDDC2 PLEKHG1
LOC645434 TCP10L3 LPAL2 MIR3662 UBE2J1 ESR1 LINC02693 ZC2HC1B UST MAPDA PRDM1 LPA PBOV1 TCP10L2 HMGA1P7 LCA5 TRAF3IP2 BCKDHB ADGRG6 SGK1 PDE7B HIVEP2 CITED2 LOC644135 TTK
LOC100507462 CCDC28A IBTK TAAR5 PRSS35 CCDC144A TAAR3P MIR1233-1 MGA TAAR2 SNAP91 CHD9 VNN1 ELOVL4 TAAR1 MTFR2 TPD52L1 TPBG HTR1E CASP8AP2 IL22RA2 CNR1 IFNGR1 TAAR6 LINC01277
GJB7 MAP3K5 GJA10 LOC643962 IRAK1BP1 ZBTB5 SPACA1 TVP23C-CDRT4 DCAF10 AHI1 BCLAF1 TCF21 SMIM8 LOC731605 C6orf163 THBS2 LINC01312 ZBTB2 MAP3K7 RMND1 TAAR8 CGA ALDH3A1 NHEG1 ECT2L
IL20RA LINC01590 NOX3 VNN3P SLC22A3 CYB5R4 RIPPLY2 AHI1-DT USP22 RBL2 ANKRD35 PIAS3 PEX11B RBM8A GNRHR2 ITGA10 CDRT4 ANKRD34A MAP7 OR3A4P DOP1A LIX1L TBX18 PHIP DCPH1
TVP23C LTV1 ME1 TMEM200A MIR548AJ1 NHSL1-AS1 GPR31 SLC35D3 PM20D2 SRSF12 DACT2 PSMB1 PNRC1 NUDT17 RNGTT RWDD2A LOC100287632 HEY2 TAAR9 SNORA33 SNORD101 SNORD100 RPS12 SLC18B1 LINC01013
TTLL2 AKIRIN2 SOBP PGM3 ZCCHC7 HECA VNN2 AKAP7 EPM2A RNF217 ZNF292 SMOC2 TARID POLR3GL LINC00574 SYNE1 LINC00242 NCOA7 SHPRH EYA4 SLC22A2
